microRNA set: positive regulation of sphingomyelin catabolic process (GO:2000755)
Species: Homo sapiens
Database: miEAA, GO Annotations indirect mature

microRNAs (32):
- hsa-miR-5011-5p
- hsa-miR-6772-3p
- hsa-miR-5692c
- hsa-miR-486-3p
- hsa-miR-1305
- hsa-miR-26a-5p
- hsa-miR-181b-5p
- hsa-miR-181d-5p
- hsa-miR-6856-3p
- hsa-miR-26b-5p
- hsa-miR-484
- hsa-miR-615-3p
- hsa-miR-369-3p
- hsa-miR-190a-3p
- hsa-miR-654-3p
- hsa-miR-181c-5p
- hsa-miR-5692b
- hsa-miR-410-3p
- hsa-miR-374b-5p
- hsa-miR-4796-5p
- hsa-miR-3924
- hsa-miR-195-5p
- hsa-miR-16-5p
- hsa-miR-15b-5p
- hsa-miR-181a-5p
- hsa-miR-1277-5p
- hsa-miR-4448
- hsa-miR-4268
- hsa-miR-374a-5p
- hsa-miR-15a-5p
- hsa-miR-129-5p
- hsa-miR-26a-1-3p
